smallpox
Homo sapiens, Rat Genome Database disease ontology annotations

A viral infectious disease that results in infection located in skin, has material basis in Variola virus (Orthopoxvirus variola), which is transmitted by droplets from oral, nasal or pharyngeal mucosa, transmitted by contact with the body fluids, or transmitted by fomites. The infection results in formation of lesions, first on the face, hands and forearms and later on the trunk.

Identifier: DOID:8736
Synonyms: variola; variolas
Parent terms: is a milker's nodule; is a Viral Skin Diseases
Evidence codes: IAGP association of genotype and phenotype

Genes annotated directly (2):
- MTHFR (methylenetetrahydrofolate reductase): treatment, IAGP PMID:18454680
- IRF1 (interferon regulatory factor 1): treatment, IAGP PMID:18454680
